Transcription factor: PRRX2 (paired related homeobox 2)
Species: Homo sapiens
Database: ChEA3, Enrichr query co-occurrence library
Content: the 300 genes that most often appear with the factor in gene lists submitted for enrichment analysis

Co-occurring genes (299):
COL1A1, COL5A1, COL3A1, AURKB, FBLN2, TGFBI, COL5A2, PRRX1, EGR1, LOX, COL6A2, THBS1, SERPINF1, IGFBP3, COL1A2, PXDN, TINAGL1, S100A4, VCAN, FOS, CCN2, DDR2, TNC, PDGFRA, LUM,
CYP1B1, PCOLCE, OLFML3, MMP2, BHLHE40, FST, COL6A1, LOXL2, LPAR1, IGFBP4, TIMP1, SFRP2, ID3, THBS2, BGN, TWIST1, OSER1, POSTN, LGALS1, CCN1, LOXL1, ACTA2, FN1, SFRP1, DLEC1,
MRC2, PTGES, COL8A1, CD248, COL6A3, SERPINE1, TMEM119, AEBP1, FOXC1, CCDC80, CXCL12, DCN, FBN1, TAGLN, RORA, CDH11, VIM, CXXC1, WNT5A, IGFBP5, COL12A1, EMP1, LTBP3, TIMP3, SPARC,
IGFBP6, SNAI2, CCL2, FBLN1, SERPINE2, HTRA1, PXMP2, ID1, MYL9, CXCL10, GAS1, PDGFRB, PRSS23, FSTL1, KLF4, HAS2, CAV1, SULF2, MGP, ADAMTS1, DPYSL3, NCOA3, FHL2, CRLF1, HOOK2,
IER3, MFAP4, SERPINB8, ANGPTL2, EFEMP1, SCARA3, IGFBP2, RCN3, ADGRA2, SULF1, ITM2C, S100A6, TGFB2, ADM, CRABP2, AXL, COL18A1, CDKN1A, MAFB, SNAI1, PGF, CCN4, MMP14, CTHRC1, OLFML2B,
MEST, COL4A1, CEBPD, EMILIN1, CD44, PLAU, FBN2, TPM2, COL4A2, H19, LRIG1, MFAP2, RUNX1, VCAM1, ARID4A, EPAS1, ADAM12, IGF2, PLPP3, PTGS2, SOX9, CAVIN1, IFITM3, CCND1, PTN,
CREB3L1, C1QTNF1, KDELR3, GREM1, PTX3, CAVIN3, SERPING1, CPXM1, COL16A1, GNG11, KLF2, GSN, SERPINH1, CRISPLD2, COLEC12, FMOD, SERTAD4, TGM2, SGK1, PTP4A3, FZD2, LGALS3, MT2A, BMP4, TNFAIP6,
FGFR1, SMIM29, COL8A2, IGFBP7, DKK3, EGR2, SPHK1, FLNC, PDPN, CNRIP1, TPM1, DAB2, ANXA1, CSTB, ID2, SLIT2, GJA1, STC2, TWIST2, FOXC2, MFAP5, ACKR3, ANGPTL4, TIMP2, GADD45G,
COL11A1, SIX1, CLMP, DCLK1, SMAD6, THY1, ITGA5, MSX1, ISLR, TGFB1I1, DPYSL2, FLRT2, FOSL1, TNFRSF12A, NID2, SMOC2, COL15A1, IRX3, EBF1, INHBA, PTGIS, CTSK, CRABP1, PHLDA1, ADAMTS2,
PDGFRL, CNN1, SLIT1, FBLN5, PAPPA, BDNF, MLF2, TUBB6, DNPEP, EMP3, ANTXR1, SOCS3, NUPR1, GFPT2, MME, ATF3, IFITM1, BMP2, PCDH7, CSPG4, TGFB3, MDK, AQP1, SLC16A3, ANKRD1,
CACNA1A, FRZB, CNTN1, HSPB1, NR2F1, FXYD5, PLXNA1, KIF26B, SVEP1, MXRA8, FOSB, PPIC, GDF15, GLIPR2, CNN2, ETV4, F2R, ANGPT1, GPNMB, EDNRA, GLI2, ALDH1A2, BASP1, GBP2, CSRP2,
LAMA4, GEM, TM4SF1, CDH2, NRP1, NID1, NR4A1, PMEPA1, MAF, COL13A1, ANPEP, OAF, INHBB, PAMR1, CYP26B1, GPX3, EMILIN2, GAS6, DUSP6, LGALS3BP, DIO2, VASN, FZD9, HMOX1
